microRNA set: Lin28a
Species: Mus musculus
Database: miEAA, miRTarBase mature

microRNAs (11):
mmu-let-7c-5p, mmu-miR-125b-5p, mmu-let-7a-5p, mmu-miR-3074-5p, mmu-miR-615-5p, mmu-miR-1198-5p, mmu-miR-329-3p, mmu-miR-362-3p, mmu-miR-370-3p, mmu-miR-383-5p, mmu-miR-717
